MXD1
Homo sapiens, miEAA, miRTarBase mature

microRNAs (57):
hsa-let-7a-5p hsa-let-7b-5p hsa-let-7c-5p hsa-let-7d-5p hsa-let-7e-5p hsa-let-7f-5p hsa-let-7g-5p hsa-let-7i-5p hsa-miR-125b-5p hsa-miR-138-5p hsa-miR-146a-3p hsa-miR-152-3p hsa-miR-190a-3p hsa-miR-19a-3p hsa-miR-19b-3p hsa-miR-202-3p hsa-miR-217-5p hsa-miR-223-5p hsa-miR-28-3p hsa-miR-29a-3p hsa-miR-29b-3p hsa-miR-29c-3p hsa-miR-301a-5p hsa-miR-301b-5p hsa-miR-3180-5p
hsa-miR-335-5p hsa-miR-3675-3p hsa-miR-382-5p hsa-miR-3921 hsa-miR-4305 hsa-miR-4458 hsa-miR-4500 hsa-miR-4517 hsa-miR-4649-3p hsa-miR-4653-5p hsa-miR-4676-5p hsa-miR-4711-5p hsa-miR-5011-5p hsa-miR-511-3p hsa-miR-520a-5p hsa-miR-525-5p hsa-miR-5583-3p hsa-miR-5690 hsa-miR-5692b hsa-miR-5692c hsa-miR-574-5p hsa-miR-575 hsa-miR-603 hsa-miR-6807-3p hsa-miR-6858-3p
hsa-miR-6867-5p hsa-miR-7112-3p hsa-miR-7162-3p hsa-miR-759 hsa-miR-8065 hsa-miR-93-5p hsa-miR-98-5p
